Organism: Bos taurus
Source: Gene Ontology annotations
Aspect: biological process
Evidence codes: IBA biological aspect of ancestor; IEA electronic annotation; ISS sequence or structural similarity

Genes annotated directly (5):
- CSRP1 (cysteine and glycine rich protein 1): involved in, IBA
- CSRP3 (cysteine and glycine rich protein 3): involved in, IBA
- POGLUT1 (protein O-glucosyltransferase 1): involved in, ISS; IEA
- CSRP2 (cysteine and glycine rich protein 2): involved in, IBA
- SRPK3 (SRSF protein kinase 3): involved in, IEA

Further genes annotated to more specific terms (103):
SMAD7 ACTA2 GREM1 DIPK2A FKBP1A IRX3 LRP2 MYH14 ZFPM2 CHRND MESP1 LEMD2 EDNRA SIX1 SHOX2 SMO DSP MYH7 RTL1 BMP4 KLHL40 S1PR1 BMP7 CFLAR LRRC10
FOXH1 MYH11 MYLK SHH ALPK3 MYOZ1 STRA6 MYL11 RYR1 TGFB1 ENG HAND1 MSTN OSR1 GATA6 SGCD GATA5 FOXL2 MYL7 MYOCD TCAP EFEMP2 CBY1 MYLK2 ACTN2
DLL1 MED1 ASB2 MAML1 PDGFRB NOTCH1 CCNT2 PPP3CB NKX2-6 KDM6B CXADR PRICKLE1 MEGF10 MYF5 SIK1 SIX4 FOXP2 VRK3 NOG ALPK2 ACTA1 MEF2C SEMA3C PPP3CA MYL2
A0A3Q1NI96 TGFB2 MYF6 MYOG BBS5 VPS54 POPDC1 SGCG PTCH1 COL6A1 MSC LOC536229 ZBTB18 POU4F1 CNTNAP1 MYOD1 TCF21 TNNI3 ADPRHL1 ACTN1 PROX1 MYOZ2 CAV2 ANKRD1 BMP10
TBX20 NPHS1 NEBL

GO term: muscle tissue development
The progression of muscle tissue over time, from its initial formation to its mature state. Muscle tissue is a contractile tissue made up of actin and myosin fibers.
Identifier: GO:0060537
Parent terms: is a tissue development; is a animal gross anatomical part developmental process
Child terms with annotated genes: striated muscle tissue development (97); smooth muscle tissue development (11)
